Organism: Xenopus tropicalis
Source: Alliance of Genome Resources disease annotations
Evidence codes: IEA electronic annotation

Associated genes (1):
- muc1 (mucin 1, cell surface associated): marker via orthology, IEA based on MUC1 (Hsa)

Disease: bird fancier's lung
An extrinsic allergic alveolitis which is caused by inhalation of antigens from avian excreta. The disease has symptom abrupt onset of dyspnea, has symptom cough, has symptom malaise, and has symptom fever, after exposure to antigen.
Identifier: DOID:13891
Synonyms: avian hypersensitivity pneumonitides; Avian Hypersensitivity Pneumonitis; bird breeder's lung; Bird Fancier's Lungs; Bird Fancier Lung; Bird Fanciers Lung
Parent terms: is a extrinsic allergic alveolitis; is a Occupational Diseases
